microRNA set: FADD
Species: Homo sapiens
Database: miEAA, NPInter mature

microRNAs (30):
- hsa-miR-145-3p
- hsa-miR-767-3p
- hsa-miR-3156-5p
- hsa-miR-147b-3p
- hsa-miR-374b-3p
- hsa-miR-1913
- hsa-miR-513b-5p
- hsa-miR-656-3p
- hsa-miR-593-3p
- hsa-miR-1303
- hsa-miR-921
- hsa-miR-188-3p
- hsa-miR-324-3p
- hsa-miR-153-3p
- hsa-miR-28-3p
- hsa-miR-3128
- hsa-miR-3065-3p
- hsa-miR-3139
- hsa-miR-1237-3p
- hsa-miR-505-3p
- hsa-miR-34b-3p
- hsa-miR-147a
- hsa-miR-592
- hsa-miR-15b-5p
- hsa-miR-221-3p
- hsa-miR-138-2-3p
- hsa-miR-708-3p
- hsa-miR-1248
- hsa-miR-512-3p
- hsa-miR-151a-3p
